Shallow orbits
Homo sapiens, Human Phenotype Ontology gene annotations

Reduced depth of the orbits associated with prominent-appearing ocular globes.

Identifier: HP:0000586
Synonyms: Decreased depth of eye sockets; Decreased depth of orbits; Shallow eye sockets; Small shallow orbits
Parent terms: is a Proptosis; is a Abnormal morphology of bony orbit of skull

Genes with this phenotype in their diseases (36):
- FBN1 (fibrillin 1): Weill-Marchesani syndrome 2, dominant (OMIM:608328)
- ESCO2 (establishment of sister chromatid cohesion N-acetyltransferase 2): Roberts-SC phocomelia syndrome (OMIM:268300)
- HYMAI (hydatidiform mole associated and imprinted): Paternal uniparental disomy of chromosome 6 syndrome (ORPHA:96191, very frequent)
- PLAGL1 (PLAG1 like zinc finger 1): Paternal uniparental disomy of chromosome 6 syndrome (ORPHA:96191, very frequent)
- MAF (MAF bZIP transcription factor): Aymé-Gripp syndrome (ORPHA:1272, frequent)
- HERC1 (HECT and RLD domain containing E3 ubiquitin protein ligase family member 1): Megalencephaly-severe kyphoscoliosis-overgrowth syndrome (ORPHA:457359, occasional)
- PLOD3 (procollagen-lysine,2-oxoglutarate 5-dioxygenase 3): bone fragility with contractures, arterial rupture, and deafness (OMIM:612394, 1/1)
- MTX2 (metaxin 2): mandibuloacral dysplasia progeroid syndrome (OMIM:619127, 1/7)
- ZMPSTE24 (zinc metallopeptidase STE24): Hutchinson-Gilford progeria syndrome (ORPHA:740, frequent)
- SERPINH1 (serpin family H member 1): osteogenesis imperfecta type 10 (OMIM:613848, 1/1)
- NFIX (nuclear factor I X): Marshall-Smith syndrome (OMIM:602535)
- MITF (melanocyte inducing transcription factor): coloboma, osteopetrosis, microphthalmia, macrocephaly, albinism, and deafness (OMIM:617306, 1/2)
- SIN3A (SIN3 transcription regulator family member A): chromosome 15q24 deletion syndrome (OMIM:613406, 1/11)
- FGFR2 (fibroblast growth factor receptor 2): Apert syndrome (ORPHA:87, frequent); Crouzon syndrome (OMIM:123500); Pfeiffer syndrome (OMIM:101600); 2 more
- DBR1 (debranching RNA lariats 1): xerosis and growth failure with immune and pulmonary dysfunction syndrome (OMIM:620510, 1/4)
- FGFR1 (fibroblast growth factor receptor 1): osteoglophonic dysplasia (OMIM:166250); Pfeiffer syndrome (OMIM:101600)
- LEMD2 (LEM domain nuclear envelope protein 2): Marbach-Rustad progeroid syndrome (OMIM:619322, 2/2)
- SKI (SKI proto-oncogene): Shprintzen-Goldberg syndrome (OMIM:182212, 13/37)
- POLA1 (DNA polymerase alpha 1, catalytic subunit): X-linked intellectual disability, van Esch type (OMIM:301030, 1/9)
- P4HB (prolyl 4-hydroxylase subunit beta): Cole-Carpenter syndrome 1 (OMIM:112240)
- COL11A1 (collagen type XI alpha 1 chain): Stickler syndrome type 2 (OMIM:604841, 1/2)
- ANTXR1 (ANTXR cell adhesion molecule 1): GAPO syndrome (OMIM:230740, 2/2)
- GNPTAB (N-acetylglucosamine-1-phosphate transferase subunits alpha and beta): Mucolipidosis type II (ORPHA:576, occasional)
- LMNA (lamin A/C): Hutchinson-Gilford progeria syndrome (ORPHA:740, frequent)
- CACNA1C (calcium voltage-gated channel subunit alpha1 C): neurodevelopmental disorder with hypotonia, language delay, and skeletal defects with or without seizures (OMIM:620029, 1/1)
- SHPK (sedoheptulokinase): Isolated sedoheptulokinase deficiency (ORPHA:440713, frequent)
- FLNB (filamin B): Larsen syndrome (OMIM:150250)
- KCNJ6 (potassium inwardly rectifying channel subfamily J member 6): Keppen-Lubinsky syndrome (ORPHA:435628, frequent); Keppen-Lubinsky syndrome (OMIM:614098, 1/3)
- ADAMTS10 (ADAM metallopeptidase with thrombospondin type 1 motif 10): Weill-Marchesani syndrome 1 (OMIM:277600)
- PDGFRB (platelet derived growth factor receptor beta): acroosteolysis-keloid-like lesions-premature aging syndrome (OMIM:601812, 1/4)
- ALG9 (ALG9 alpha-1,2-mannosyltransferase): ALG9-CDG (ORPHA:79328, occasional)
- HNRNPK (heterogeneous nuclear ribonucleoprotein K): Au-Kline syndrome (OMIM:616580, 1/2); Neurodevelopmental disorder-craniofacial dysmorphism-cardiac defect-skeletal anomalies syndrome due to 9q21.3 microdeletion (ORPHA:352665, occasional); Neurodevelopmental disorder-craniofacial dysmorphism-cardiac defect-skeletal anomalies syndrome due to a point mutation (ORPHA:453504, occasional)
- INPPL1 (inositol polyphosphate phosphatase like 1): opsismodysplasia (OMIM:258480, 7/8)
- PTCH1 (patched 1): holoprosencephaly 7 (OMIM:610828, 1/4)
- TWIST1 (twist family bHLH transcription factor 1): Saethre-Chotzen syndrome (OMIM:101400); Robinow-Sorauf syndrome (OMIM:180750)
- SETBP1 (SET binding protein 1): Schinzel-Giedion midface retraction syndrome (OMIM:269150); Schinzel-Giedion syndrome (ORPHA:798, frequent)
